Organism: Homo sapiens
Source: Enrichr library Jensen DISEASES
Set type: genes associated with a disease
Resource: http://diseases.jensenlab.org/

Genes (13):
- COA5 (cytochrome c oxidase assembly factor 5)
- COX10 (cytochrome c oxidase assembly factor heme A:farnesyltransferase COX10)
- COX14 (cytochrome c oxidase assembly factor COX14)
- COX15 (cytochrome c oxidase assembly factor COX15)
- COX6B1 (cytochrome c oxidase subunit 6B1)
- FASTKD2 (FASTK mitochondrial RNA regulator 2)
- LRPPRC (leucine rich pentatricopeptide repeat containing)
- MT-CO1 (mitochondrially encoded cytochrome c oxidase I)
- MT-CO3 (mitochondrially encoded cytochrome c oxidase III)
- SCO1 (synthesis of cytochrome C oxidase 1)
- SCO2 (synthesis of cytochrome C oxidase 2)
- SURF1 (SURF1 cytochrome c oxidase assembly factor)
- TACO1 (translational activator of cytochrome c oxidase I)

Gene list: cytochrome-c oxidase deficiency disease
